KISS1R (Homo sapiens): relations recorded in curated interaction databases

KISS1R interacts with BAG2 (IntAct) [PMID 18772143]; CSTA (IntAct) [PMID 18772143]; CTSD (IntAct) [PMID 18772143]; DSG1 (IntAct) [PMID 18772143]; EEF1A1 (IntAct) [PMID 18772143]; ERLIN1 (IntAct) [PMID 18772143]; GNA15 (IntAct) [PMID 18772143]; GNAQ (IntAct) [PMID 18772143]; HIF1AN (IntAct) [PMID 18772143]; HSPA8 (IntAct) [PMID 18772143]; KISS1 (BioGRID/HPRD) [PMID 11457843]; LCN1 (IntAct) [PMID 18772143]; PLCB1 (IntAct) [PMID 18772143]; PPP2CA (IntAct/BioGRID) [PMID 18977201]; PTPA (BioGRID) [PMID 18977201]; SERPINB3 (IntAct) [PMID 18772143]; TMEM109 (IntAct) [PMID 18772143]; TMUB1 (IntAct) [PMID 18772143]; TMUB2 (IntAct) [PMID 18772143]; UBE2J1 (IntAct) [PMID 18772143]; VAPA (IntAct) [PMID 18772143]; ZNF324B (IntAct) [PMID 18772143].